parasegment 14
Drosophila melanogaster, Alliance of Genome Resources curated wild-type expression

Embryonic metameric unit comprising the posterior compartment of abdominal segment 8 and the anterior compartment of abdominal segment 9.

Identifier: FBbt:00000152
Parent terms: is a parasegment
Child terms with annotated genes: abdominal segment 9 anterior compartment (1)

Genes expressed here (10):
- tsh (teashirt): (embryonic stage 8, protein expression) PMID:7909514
- Mnn1 (Menin 1): (embryonic stage 10, RNA in situ) PMID:11223240
- salm (spalt major): (embryonic stage 11, immunohistochemistry) PMID:7905822
- Antp (Antennapedia): (blastoderm stage, RNA in situ) PMID:1976090; (embryonic stage 8, RNA in situ) PMID:1976090
- Ubx (Ultrabithorax): (embryonic stage 12, in situ reporter) PMID:1680676; (embryonic stage 9, in situ reporter) PMID:1680676; 16 more
- Abd-B (Abdominal B): (embryonic stage, RNA in situ) PMID:1680045; (embryonic stage 14, immunohistochemistry) PMID:2575066; 23 more
- eve (even skipped): (embryonic stage 15, northern) PMID:2877745; (embryonic stage 11, protein expression) PMID:2877745; 17 more
- lncRNA:iab4 (long non-coding RNA:iab4): (embryonic stage 8, transcript expression) PMID:1692133
- ftz (fushi tarazu): (embryonic stage 11, RNA in situ) PMID:2276626; (embryonic stage 12, RNA in situ) PMID:2276626; 37 more
- abd-A (abdominal A): (embryonic stage, immunohistochemistry) PMID:1983117

Further genes annotated to more specific terms (1):
- T48 (Transcript 48)
